# Upper eyelid coloboma

Organism: Homo sapiens
Source: Human Phenotype Ontology gene annotations

A short discontinuity of the margin of the upper eyelid.

Genes with this phenotype in their diseases (9):
- TWIST1 (twist family bHLH transcription factor 1): Sweeney-Cox syndrome (OMIM:617746, 2/2)
- CDH11 (cadherin 11): Teebi hypertelorism syndrome 2 (OMIM:619736, 2/19)
- ALX1 (ALX homeobox 1): frontonasal dysplasia - severe microphthalmia - severe facial clefting syndrome (OMIM:613456, 3/3)
- TCOF1 (treacle ribosome biogenesis factor 1): Treacher Collins syndrome 1 (OMIM:154500, 43/66)
- POLR1A (RNA polymerase I subunit A): acrofacial dysostosis Cincinnati type (OMIM:616462, 2/4)
- SF3B2 (splicing factor 3b subunit 2): craniofacial microsomia 1 (OMIM:164210, 1/8)
- FREM1 (FRAS1 related extracellular matrix 1): Oculotrichoanal syndrome (ORPHA:2717, very frequent)
- FRAS1 (Fraser extracellular matrix complex subunit 1): Fraser syndrome 1 (OMIM:219000)
- SLC25A24 (solute carrier family 25 member 24): Gorlin-Chaudhry-Moss syndrome (ORPHA:2095, occasional)

Identifier: HP:0000636
Synonyms: Cleft upper eyelid; Coloboma of the upper eyelid; Full thickness defect of the upper eyelid; Notched upper eyelid; Upper eyelid colobomas
Parent terms: is a Eyelid coloboma
